# Eal

Organism: Caenorhabditis elegans
Source: Alliance of Genome Resources curated wild-type expression

embryonic cell

Genes expressed here (11):
- tbx-8 (T-box transcription factor tbx-8): (Nematoda Life Stage, in situ reporter) PMID:15102704
- hlh-2 (Helix-loop-helix protein hlh-2): (Nematoda Life Stage, immunohistochemistry) PMID:9187144
- unc-32 (V-type proton ATPase 116 kDa subunit a 1): (Nematoda Life Stage, in situ reporter) PMID:7581455
- smp-1 (Sema domain-containing protein;Semaphorin-1A): (Nematoda Life Stage, in situ reporter) PMID:11959817
- pha-4 (Defective pharyngeal development protein 4): (Nematoda Life Stage, immunohistochemistry) PMID:9649499
- F22B7.9 (uncharacterized protein): (Nematoda Life Stage, in situ reporter) PMID:7581455
- F53H8.3 (Major facilitator superfamily (MFS) profile domain-containing protein): (Nematoda Life Stage, in situ reporter) PMID:11997343
- elt-2 (Transcription factor elt-2): (Nematoda Life Stage, in situ reporter) PMID:9659934; (Nematoda Life Stage, immunohistochemistry) PMID:9659934; 1 more
- tbx-9 (T-box transcription factor tbx-9): (Nematoda Life Stage, in situ reporter) PMID:15102704
- med-1 (GATA-type domain-containing protein): (Nematoda Life Stage, in situ reporter) PMID:11463373
- rsks-1 (Ribosomal protein S6 kinase beta): (Nematoda Life Stage, in situ reporter) PMID:11997343

Identifier: WBbt:0006441
Parent terms: is a E lineage cell; is a embryonic cell
